# cellular response to cell envelope stress

Organism: Escherichia coli K-12
Source: Gene Ontology annotations
Aspect: biological process
Evidence codes: EXP inferred from experiment; IDA direct assay; IEP expression pattern; IMP mutant phenotype; NAS non-traceable author statement; TAS traceable author statement

Any process that results in a change in state or activity of a cell (in terms of movement, secretion, enzyme production, gene expression, etc.) as a result of stress acting at the cell envelope.

Genes annotated directly (20):
- actS (amidase activator): acts upstream of or within, EXP PMID:33660879
- baeS (sensor histidine kinase BaeS): acts upstream of or within, IDA PMID:12354228
- blr (beta-lactam resistance protein): acts upstream of or within, IMP PMID:22885295
- cpxA (sensor histidine kinase CpxA): involved in, TAS PMID:22092948
- dgcN (diguanylate cyclase DgcN): acts upstream of or within, IDA PMID:27507823
- igaA (inner membrane protein involved in phosphorelay system): acts upstream of or within, IDA PMID:29852010
- ldtD (L,D-transpeptidase LdtD): acts upstream of or within, IDA PMID:30723128
- nlpE (sensor lipoprotein NlpE): acts upstream of or within, EXP PMID:28416660
- rcsF (sensor lipoprotein RcsF): acts upstream of or within, IMP PMID:18192383; IDA PMID:25525882; IMP PMID:27282389
- rpoA (RNA polymerase subunit alpha): involved in, NAS PMID:31552196
- rpoB (RNA polymerase subunit beta): involved in, NAS PMID:31552196
- rpoC (RNA polymerase subunit beta'): involved in, NAS PMID:31552196
- rpoE (RNA polymerase sigma factor RpoE): involved in, NAS PMID:31552196
- rpoZ (RNA polymerase subunit omega): involved in, NAS PMID:31552196
- rseP (intramembrane zinc metalloprotease RseP): acts upstream of or within, IDA PMID:11274153; IDA PMID:12183368
- ybaM (DUF2496 domain-containing protein YbaM): acts upstream of or within, IMP PMID:19734312
- yobF (DUF2527 domain-containing protein YobF): acts upstream of or within, IMP PMID:19734312
- yqcG (cell envelope stress response protein YqcG): acts upstream of or within, IMP PMID:19734312
- zraP (signaling pathway modulator ZraP): acts upstream of or within, IMP PMID:30389436
- zraS (sensor histidine kinase ZraS): acts upstream of or within, IEP PMID:30389436

Complexes and other annotated entities (1):
- DNA-directed RNA polymerase holoenzyme complex, SigmaE variant: involved in, NAS PMID:31552196

Identifier: GO:0036460
Synonyms: envelope stress response
Parent terms: is a cellular response to stress
